Organism: Homo sapiens
Source: Harmonizome dataset GeneRIF Biological Term Annotations
Set type: biological term
Association: gene-biological term associations from literature-supported statements describing functions of genes
Measurement: association by literature curation

Genes (25):
- ABL1 (ABL proto-oncogene 1, non-receptor tyrosine kinase)
- APBB1 (amyloid beta precursor protein binding family B member 1)
- APP (amyloid beta precursor protein)
- ATXN1 (ataxin 1)
- BIRC5 (baculoviral IAP repeat containing 5)
- CCND1 (cyclin D1)
- DHX9 (DExH-box helicase 9)
- DNAJB6 (DnaJ heat shock protein family (Hsp40) member B6)
- EP300 (EP300 lysine acetyltransferase)
- EPAS1 (endothelial PAS domain protein 1)
- FLNB (filamin B)
- FUS (FUS DNA/RNA binding protein)
- GPHN (gephyrin)
- HIF1A (hypoxia inducible factor 1 subunit alpha)
- HTRA2 (HtrA serine peptidase 2)
- INA (internexin neuronal intermediate filament protein alpha)
- JAK2 (Janus kinase 2)
- MAPT (microtubule associated protein tau)
- MDM2 (MDM2 proto-oncogene)
- NOS2 (nitric oxide synthase 2)
- PSEN1 (presenilin 1)
- SCN8A (sodium voltage-gated channel alpha subunit 8)
- STIM1 (stromal interaction molecule 1)
- TP53 (tumor protein p53)
- TYMP (thymidine phosphorylase)

Gene list: accumulations
